Organism: Macaca mulatta
Source: Gene Ontology annotations
Aspect: molecular function
Evidence codes: IBA biological aspect of ancestor; IEA electronic annotation

Genes annotated directly (5):
- CD200 (CD200 molecule): enables, IEA; IBA
- CD47 (CD47 molecule): enables, IEA
- CDH5 (cadherin 5): enables, IEA
- IGSF9 (immunoglobulin superfamily member 9): enables, IEA; IBA
- NTNG1 (netrin G1): enables, IEA

Genes annotated directly: enables, IBA (24):
BSG, NRCAM, LRFN1, DSCAML1, MYPN, NINJ1, CLDN6, NINJ2, LRRC4B, CNTN5, NEXN, CLSTN1, CNTN1, DSCAM, CLSTN2, ROBO4, CNTN2, NFASC, LINGO3, PALLD, CHL1, LRRC4, NPTN, EMB

Genes annotated directly: enables, IBA; IEA (6):
- CLDN19 (claudin 19)
- CLDN3 (claudin 3)
- CLSTN3 (calsyntenin 3)
- ESAM (endothelial cell adhesion molecule)
- JAM3 (junctional adhesion molecule 3)
- LRRC4C (leucine rich repeat containing 4C)

Further genes annotated to more specific terms (4):
EPCAM, GLDN, PPP1CA, IZUMO1

GO term: cell-cell adhesion mediator activity
The binding by a cell-adhesion protein on the cell surface to an extracellular component of a different cell, to mediate adhesion of the cell to another cell.
Identifier: GO:0098632
Synonyms: cell-cell adhesion molecule; protein binding involved in cell-cell adhesion
Parent terms: is a cell adhesion mediator activity
Child terms with annotated genes: protein binding involved in heterotypic cell-cell adhesion (2); cadherin binding involved in cell-cell adhesion (2)
